SM1R.aaa
Caenorhabditis elegans, Alliance of Genome Resources curated wild-type expression

post-embryonic cell of pedigree SM1R.aaa

Identifier: WBbt:0007300
Parent terms: is a post-embryonic cell

Genes expressed here (1):
- dig-1 (Mesocentin): (Nematoda Life Stage, in situ reporter) PMID:16887823
